microRNA set: PDLIM7
Species: Homo sapiens
Database: miEAA, miRTarBase mature

microRNAs (7):
hsa-miR-1-3p, hsa-miR-124-3p, hsa-miR-132-3p, hsa-miR-17-5p, hsa-miR-218-5p, hsa-miR-24-3p, hsa-miR-30a-5p
